# methotrexate transmembrane transporter activity

Organism: Homo sapiens
Source: Gene Ontology annotations
Aspect: molecular function
Evidence codes: IDA direct assay; IEA electronic annotation; ISS sequence or structural similarity; TAS traceable author statement

Enables the transfer of methotrexate, 4-amino-10-methylformic acid from one side of a membrane to the other. Methotrexate is a folic acid analogue and a potent competitive inhibitor of dihydrofolate reductase.

Genes annotated directly (2):
- SLC19A1 (solute carrier family 19 member 1): enables, IDA PMID:22554803; TAS PMID:8276792; IEA
- SLC46A1 (solute carrier family 46 member 1): enables, ISS; IEA

Identifier: GO:0015350
Parent terms: is a dicarboxylic acid transmembrane transporter activity; is a xenobiotic transmembrane transporter activity
